Organism: Danio rerio
Source: Gene Ontology annotations
Aspect: molecular function
Evidence codes: IBA biological aspect of ancestor; IEA electronic annotation; ISS sequence or structural similarity

Genes annotated directly (2):
- large1 (LARGE xylosyl- and glucuronyltransferase 1): enables, ISS; IBA; IEA
- large2 (LARGE xylosyl- and glucuronyltransferase 2): enables, ISS; IBA; IEA

Further genes annotated to more specific terms (6):
gxylt1b, xylt2, poglut2, xxylt1, gxylt1a, rxylt1

GO term: xylosyltransferase activity
Catalysis of the transfer of a xylosyl group to an acceptor molecule, typically another carbohydrate or a lipid.
Identifier: GO:0042285
Parent terms: is a pentosyltransferase activity
Child terms with annotated genes: UDP-xylosyltransferase activity (6)
